Organism: Mus musculus
Source: TFLink, small- and large-scale evidence

Targets (2):
G6pc1, Bmal1

Transcription factor: Smarcd1 (SWI/SNF related BAF chromatin remodeling complex subunit D1)
